Compound: Eletriptan hydrobromide
Species: Homo sapiens
Database: DSigDB
Evidence: approved drug, PubChem bioassay activity

Targets (3):
- HTR1B (5-hydroxytryptamine receptor 1B)
- HTR1D (5-hydroxytryptamine receptor 1D)
- HTR1F (5-hydroxytryptamine receptor 1F)
